GO term: transcription initiation at RNA polymerase II promoter
Species: Xenopus tropicalis
Database: Gene Ontology annotations
Description: A transcription initiation process that takes place at a RNA polymerase II gene promoter. Messenger RNAs (mRNA) genes, as well as some non-coding RNAs, are transcribed by RNA polymerase II.
Identifier: GO:0006367
Synonyms: transcription initiation from Pol II promoter; transcription initiation from RNA polymerase II promoter
Parent terms: is a DNA-templated transcription initiation; part of transcription by RNA polymerase II
Child terms with annotated genes: transcriptional start site selection at RNA polymerase II promoter (1); transcription initiation-coupled chromatin remodeling (6); RNA polymerase II preinitiation complex assembly (11); RNA polymerase II transcription initiation surveillance (6)
Aspect: biological process
Evidence codes: IBA biological aspect of ancestor; IEA electronic annotation

Genes annotated directly: acts upstream of or within, IEA (8):
- taf6l (TATA-box binding protein associated factor 6 like)
- gtf2a1 (general transcription factor IIA 1)
- gtf2h5 (general transcription factor IIH subunit 5)
- gtf2a2 (general transcription factor IIA 2)
- taf7L (TATA-box binding protein associated factor 7 like)
- taf11 (TATA-box binding protein associated factor 11)
- gtf2a1l (general transcription factor IIA 1-like)
- taf6 (TATA-box binding protein associated factor 6)

Genes annotated directly: acts upstream of or within, IEA | involved in, IBA (6):
ercc3, gtf2e1, gtf2e1.2, gtf2e2, gtf2f1, gtf2f2

Genes annotated directly: involved in, IBA (11):
- taf4b (TATA-box binding protein associated factor 4b)
- taf10 (TATA-box binding protein associated factor 10)
- polr2i (polymerase (RNA) II subunit I)
- taf2 (TATA-box binding protein associated factor 2)
- taf4 (TATA-box binding protein associated factor 4)
- cdk7 (cyclin-dependent kinase 7)
- polr2d (polymerase (RNA) II (DNA directed) polypeptide D)
- ccnh (cyclin H)
- polr2b (polymerase (RNA) II (DNA directed) polypeptide B, 140kDa)
- taf5 (TATA-box binding protein associated factor 5)
- taf8 (TATA-box binding protein associated factor 8)

Further genes annotated to more specific terms (17):
taf12, kat7, ints13, atad2, ints14, wdr5, ints6l, taf1, gtf2b, dr1, taf9b, atad2b, ints6, tet3, ints9, fam47e, ints12
